# IL1R1-AS1 (IL1R1 antisense RNA 1)

Organism: Homo sapiens
Source: LncTarD

Positively regulated targets (3):
- MYC (MYC proto-oncogene, bHLH transcription factor): Oral squamous cell carcinoma, cell proliferation(+);cell migration(+);cell invasion(+);apoptosis process(-); PMID 31759044
- Cyclin D1: Oral squamous cell carcinoma, cell proliferation(+);cell migration(+);cell invasion(+);apoptosis process(-); PMID 31759044
- BCL2 (BCL2 apoptosis regulator): Oral squamous cell carcinoma, cell proliferation(+);cell migration(+);cell invasion(+);apoptosis process(-); PMID 31759044
